GO term: establishment of mitotic spindle orientation
Species: Aspergillus nidulans FGSC A4
Database: Gene Ontology annotations
Description: A cell cycle process that sets the alignment of mitotic spindle relative to other cellular structures.
Identifier: GO:0000132
Synonyms: establishment of spindle orientation involved in mitotic cell cycle; mitotic spindle orientation; orienting of mitotic spindle
Parent terms: is a establishment of mitotic spindle localization; is a establishment of spindle orientation
Aspect: biological process
Evidence codes: IBA biological aspect of ancestor; IEA electronic annotation

Genes annotated directly (4):
- ANIA_06323 (protein nudM): involved in, IBA
- nudF (dynein regulator nudF): involved in, IEA
- nudE: involved in, IBA
- ubx1: involved in, IBA
